microRNA set: PAX6
Species: Homo sapiens
Database: miEAA, miRTarBase mature

microRNAs (23):
hsa-miR-10b-5p, hsa-miR-140-5p, hsa-miR-203a-3p, hsa-miR-223-3p, hsa-miR-31-3p, hsa-miR-3121-5p, hsa-miR-3145-5p, hsa-miR-3161, hsa-miR-3194-3p, hsa-miR-335-3p, hsa-miR-365a-3p, hsa-miR-3929, hsa-miR-4289, hsa-miR-4478, hsa-miR-488-3p, hsa-miR-508-5p, hsa-miR-510-3p, hsa-miR-599, hsa-miR-653-5p, hsa-miR-6728-3p, hsa-miR-6796-3p, hsa-miR-6834-3p, hsa-miR-7-5p
